DisGeNET Gene-Phenotype Associations
Organism: Homo sapiens
Source: Harmonizome
Gene-phenotype associations sourced from curated repositories, GWAS catalogues, animal models and the scientific literature

## Visceral Reflex
Genes: PHOX2B

## Absent Nares
The nostrils (the paired channels of the nose) are not present. (Human Phenotype Ontology, HP_0100596)
Genes: HUWE1, OTX2, PRRX1, SMCHD1

## Block Vertebrae
Congenital synostosis between two or more adjacent vertebrae (partial or complete fusion of adjacent vertabral bodies). (Human Phenotype Ontology, HP_0003305)
Genes: DLL3, FLNB, HES7, MESP2

## Fibronectin Measurement
Genes: FN1

## Absent Scaphoid
Genes: XRCC2

## Colon Growth
Genes: GH1

## Absent Tibia
Absence of the tibia. (Human Phenotype Ontology, HP_0009556)
Genes: ATP7A, GLI3, LMBR1

## Nocturnal Seizures
Genes: GLRA1, GPHN

## Atrial Standstill
Genes: NPPA, SCN5A

## Beta-2-Microglobulin Measurement
Genes: ATXN2, HLA-A, HLA-B, HLA-C, SH2B3, TRIM31

## Small Placenta
Reduced size of the placenta. (Human Phenotype Ontology, HP_0006266)
Genes: IGF1, LMNA, MUSK, PHGDH, ZMPSTE24

## Colon Cancer
A colorectal cancer that is located_in the colon. (Human Disease Ontology, DOID_219)
Genes: AURKA

## Asparagine Measurement
Genes: ASPG, ATP5MJ

## Retinal Dots
Genes: KCNJ13

## Restless Sleep
Genes: GEN1

## Finger Spasticity
Genes: AWAT2, DGAT1, DGAT2

## Cochlear Degeneration
Degeneration of the cochlea. (Human Phenotype Ontology, HP_0005102)
Genes: COCH, PEX6, SLC52A2

## Hoffman'S Reflex
Genes: ABAT, ATXN7, CHRNB2, PMP22, TTPA

## Partial Monosomy
Genes: CDKN2A, RAD51D

## Cardiac Shunt
Pattern of blood flow in the heart that deviates from the normal circuit of the circulatory system. (Human Phenotype Ontology, HP_0001693)
Genes: ABCC8

## Heart Overload
Genes: HOPX, PHF8, ST13, STIP1

## Slender Toe
Digits are disproportionately narrow (reduced girth) for the hand/foot size or build of the individual. (Human Phenotype Ontology, HP_0011308)
Genes: B4GALT7, BPTF, MTM1, RNASEH2B, SMS, VPS13B

## Gallbladder Absent
Genes: FOXF1, INTU, RFX6, SON, SPECC1L

## Prostatism
Genes: CAT, MPO

## Ornithine Measurement
Genes: SLC7A2

## Absent Kidney
Genes: NADSYN1

## Kinked Brainstem
Genes: BLTP1

## Multifocal Seizures
Genes: BRAT1, CARS2, CDKL5, SLC13A5

## Glabellar Reflex
Genes: ERLIN2, GLRB, GM2A

## Alzheimer Disease
Genes: A2M, ABCA7, HFE

